CTD Gene-Chemical Interactions
Organism: Homo sapiens
Source: Harmonizome
Chemical-gene interactions curated from literature

## delta(4)-tibolone
Genes: MAPK1, MAPK3

## 2-piperidinoethyl 4-amino-5-chloro-2-methoxybenzoate
Genes: HTR4

## 14,15-dihydroxyeicosatrienoic acid
Genes: EPHX2

## perfluorohexanesulfonic acid
Genes: PPARG

## N-(1-methyl-2-oxo-1,2,3,4-tetrahydro-7-quinolyl)-2-((2-methylpyrrolidin-1-yl)methyl)biphenyl-4-carboxamide
Genes: TRPV1

## dimethyl-N-acetylmuramyl-alanylglutamate
Genes: BAX, BCL2, GSR

## 4,5-dihydroorotic acid
Genes: DHODH

## 2-n-butyl-9-methyl-8-(1,2,3)triazol-2-yl-9H-purin-6-ylamine
Genes: ADORA2A

## artemisic acid
Genes: HMGCR

## 2-thiomalic acid
Genes: ENDOG, GPX1

## 2-methoxy-4-amino-5-chlorobenzoic acid 2-(diethylamino)ethyl ester
Genes: PPP1R1B

## iberiotoxin
Genes: AKT1, CREB1, KCNMA1, PTEN

## alpha-glycerophosphoric acid
Genes: GK

## 4,4'-(1,2-dimethyl-1,2-ethanediyl)bis-2,6-piperazinedione
Genes: H2AX, TOP2B

## 2-chloro-N(6)-(3-iodobenzyl)adenosine-5'-N-methyluronamide
Genes: ADORA3, BCL2, CASP3, FAS

## JTE 907
Genes: MAPK1, MAPK3

## 5,12,20-trihydroxy-6,8,10,14-eicosatetraenoic acid
Genes: LTB4R2

## 4-hydroxybenzoic acid
A monohydroxybenzoic acid that is benzoic acid carrying a hydroxy substituent at C-4 of the benzene ring. (Chemical Entities of Biological Interest Ontology, CHEBI_30763)
Genes: SULT1A1

## ribose-5-phosphate
Genes: TALDO1

## perfluorohexanoic acid
A monocarboxylic acid that is perfluorinated hexanoic acid. (Chemical Entities of Biological Interest Ontology, CHEBI_83492)
Genes: PPARA, PPARG, SLC22A6

## dimethyl succinate
Genes: DIO2

## methylumbelliferyl-alpha-D-mannopyranoside
Genes: CA12, CA9

## 4-oxo-2-nonenal
Genes: AGT, AKR1B10, GSTP1, XDH

## N-((4-(((3-(6-((2-amino-1,3-benzothiazol-4-yl)oxy)pyrimidin-4-yl)) -6-(trifluoromethyl)pyridin-2-yl)amino)methyl)-2-fluorophenyl)methanesulfonamide
Genes: TRPV1

## Uridine Diphosphate N-Acetylgalactosamine
Genes: GALE

## 2-hydroxy-1-(2-((9-(4-methylcyclohexyl)-9H-pyrido(4',3'-4,5)pyrrolo(2,3-d)pyrimidin-2-yl)amino)-7,8-dihydro-1,6-naphthyridin-6(5H)-yl)ethanone
Genes: FLT3, RB1

## 19-hydroxy-5,8,11,14-eicosatetraenoic acid
Genes: CYP2E1

## Dicarboxylic Acids
Genes: ACOT4, AGTR1, FGFR3, HIF1A

## Fatty Acids, Monounsaturated
Genes: CRP, ELOVL5, ELOVL6, PON1, PPARA

## 11,12,15-trihydroxyeicosatrienoic acid
Genes: ALOX15

